Organism: Homo sapiens
Source: Gene Ontology annotations
Aspect: molecular function
Evidence codes: IDA direct assay; IEA electronic annotation

Genes annotated directly (2):
- ADORA1 (adenosine A1 receptor): enables, IEA
- OARD1 (O-acyl-ADP-ribose deacylase 1): enables, IDA PMID:21849506

GO term: purine nucleoside binding
Binding to a purine nucleoside, a compound consisting of a purine base linked either to ribose or deoxyribose.
Identifier: GO:0001883
Parent terms: is a nucleoside binding
